# Elevation of cytosolic Ca2+ levels

Organism: Homo sapiens
Source: Harmonizome dataset Reactome Pathways 2014
Set type: pathway

Genes (9):
- ITPR1 (inositol 1,4,5-trisphosphate receptor type 1)
- ITPR2 (inositol 1,4,5-trisphosphate receptor type 2)
- ITPR3 (inositol 1,4,5-trisphosphate receptor type 3)
- ORAI1 (ORAI calcium release-activated calcium modulator 1)
- P2RX1 (purinergic receptor P2X 1)
- STIM1 (stromal interaction molecule 1)
- TRPC3 (transient receptor potential cation channel subfamily C member 3)
- TRPC6 (transient receptor potential cation channel subfamily C member 6)
- TRPC7 (transient receptor potential cation channel subfamily C member 7)

Link: http://www.reactome.org/PathwayBrowser/#/R-HSA-139853
